Disease: developmental and epileptic encephalopathy 26
Species: Danio rerio
Database: Alliance of Genome Resources disease annotations
Description: A developmental and epileptic encephalopathy characterized by onset in the first years of life of seizures, developmental delay, intellectual disability, poor speech, and behavioral abnormalities that has material basis in heterozygous mutation in the KCNB1 gene on chromosome 20q13.
Identifier: DOID:0080461
Synonyms: DEE26; early infantile epileptic encephalopathy 26; EIEE26; epileptic encephalopathy-26; KCNB1-related disorder
Parent terms: is a early infantile epileptic encephalopathy; is a autosomal dominant disease; is a developmental and epileptic encephalopathy
Evidence codes: IEA electronic annotation

Associated genes (1):
- kcnb1 (potassium voltage-gated channel subfamily B member 1): implicated via orthology, IEA based on KCNB1 (Hsa)
